Organism: Homo sapiens
Source: DisGeNET, curated associations
Class: Sign or Symptom

Associated genes (9):
- SCN8A (sodium voltage-gated channel alpha subunit 8): score 0.31; CTD; 1 papers
- ACHE (acetylcholinesterase (Yt blood group)): score 0.30; CTD; 1 papers
- ADORA2A (adenosine A2a receptor): score 0.30; CTD; 1 papers
- ADRB2 (adrenoceptor beta 2): score 0.30; CTD; 4 papers
- ATP7A (ATPase copper transporting alpha): score 0.30; CTD; 1 papers
- CHRM4 (cholinergic receptor muscarinic 4): score 0.30; CTD; 1 papers
- CYP2D6 (cytochrome P450 family 2 subfamily D member 6 (gene/pseudogene)): score 0.30; CTD; 1 papers
- HTR1A (5-hydroxytryptamine receptor 1A): score 0.30; CTD; 1 papers
- TRH (thyrotropin releasing hormone): score 0.30; CTD; 2 papers

Disease: Static Tremor
UMLS: C0234378
